microRNA set: HIST1H3J
Species: Homo sapiens
Database: miEAA, miRTarBase mature

microRNAs (14):
hsa-miR-100-3p, hsa-miR-1276, hsa-miR-146a-3p, hsa-miR-34a-5p, hsa-miR-4453, hsa-miR-4538, hsa-miR-4766-5p, hsa-miR-5693, hsa-miR-6079, hsa-miR-671-5p, hsa-miR-6822-3p, hsa-miR-6828-5p, hsa-miR-760, hsa-miR-8057
